regulation of calcium ion-dependent exocytosis
Danio rerio, Gene Ontology annotations

Any process that modulates the frequency, rate or extent of calcium ion-dependent exocytosis.

Identifier: GO:0017158
Parent terms: is a regulation of regulated secretory pathway
Regulates: regulates calcium-ion regulated exocytosis
Child terms with annotated genes: negative regulation of calcium ion-dependent exocytosis (1); positive regulation of calcium ion-dependent exocytosis (2); regulation of dense core granule exocytosis (1)
Aspect: biological process
Evidence codes: IBA biological aspect of ancestor; IEA electronic annotation

Genes annotated directly (2):
- syt7b (synaptotagmin VIIb): involved in, IEA
- syt7a (synaptotagmin VIIa): involved in, IBA; IEA

Genes annotated directly: involved in, IBA (12):
syt10, syt11a, syt11b, syt13, syt17, syt1a, syt2a, syt2b, syt3, syt5b, syt6a, syt9a

Further genes annotated to more specific terms (4):
baiap3, cacna1fa, scamp5a, cbarpb
